Organism: Xenopus tropicalis
Source: Alliance of Genome Resources disease annotations
Evidence codes: IEA electronic annotation

Associated genes (1):
- six6os1 (six6 opposite strand transcript 1): implicated via orthology, IEA based on C14orf39 (Hsa)

Disease: primary ovarian insufficiency 18
A primary ovarian insufficiency characterized by irregular menstrual cycles and cessation of menstruation in the third decade of life that has material basis in homozygous or compound heterozygous mutation in C14orf39 on chromosome 14q23.1.
Identifier: DOID:0112269
Synonyms: POF18; premature ovarian failure 18
Parent terms: is a autosomal recessive disease; is a primary ovarian insufficiency
